Gene set: GMCL1
Species: Homo sapiens
Database: Enrichr library BioPlex 2017
Set type: proteins that physically interact with the named protein or belong to its complex
Resource: http://bioplex.hms.harvard.edu/

Genes (37):
ETFB, NCOA4, XAGE3, SERPINA12, XAGE2, XIAP, KLK7, MBLAC2, FAM167A, TYMP, CLCC1, MBIP, HAL, IVL, CCKBR, IL17RC, TGM1, A2ML1, CRYAB, POF1B, ALOX12B, JUP, GM2A, SBSN, DSC2,
CALML3, RNASE7, ECM1, CPA4, SYT12, PLBD1, S100A2, P2RX1, KLK10, TMX1, CAPNS2, SULT2B1
